Gene list: cellular respiration (GO:0045333)
Species: Caenorhabditis elegans
Database: WormEnrichr library GO Biological Process AutoRIF
Set type: genes linked to the term through PubMed papers that mention both

Genes (34):
glr-1, skn-1, hsp-6, nduf-2.2, egl-9, mai-2, nhr-49, hlh-30, isp-1, dve-1, hif-1, pmk-1, pdr-1, rad-8, aak-2, egl-19, sbp-1, haf-1, pdk-1, Y82E9BR.3, F15E6.3, mif-3, acy-3, daf-2, clk-1,
sup-26, dlk-1, daf-16, tald-1, sir-2.1, mai-1, mdt-15, blmp-1, rrf-1
